Relations of Homo sapiens PRRC2A in curated interaction databases, through Pathway Commons

PRRC2A interacts with AATF (BioGRID) [PMID 31363146]; AGO1 (BioGRID) [PMID 29395067]; AGO2 (BioGRID) [PMID 29395067]; AGO3 (BioGRID) [PMID 29395067]; ALG13 (BioGRID) [PMID 29395067]; ANAPC15 (BioGRID) [PMID 33961781]; ANKHD1 (BioGRID) [PMID 29395067]; ANKRD17 (BioGRID) [PMID 29395067]; ANKRD50 (BioGRID) [PMID 33961781]; APEX1 (BioGRID) [PMID 28986522]; ATF1 (BioGRID) [PMID 29884807]; ATG16L1 (BioGRID) [PMID 30196744]; ATN1 (IntAct/BioGRID/HPRD) [PMID 16713569]; ATXN1 (IntAct/BioGRID/HPRD) [PMID 16713569]; ATXN1L (BioGRID) [PMID 16713569]; ATXN2 (BioGRID) [PMID 29395067]; BAP1 (BioGRID) [PMID 35446349]; BEX1 (BioGRID) [PMID 33961781]; BICC1 (BioGRID) [PMID 29395067]; BMI1 (IntAct/BioGRID) [PMID 24457600, 34316702]; BRD4 (BioGRID) [PMID 31239290]; BRD7 (BioGRID) [PMID 30940648]; BTRC (BioGRID) [PMID 25900982, 26091241]; C1QBP (BIND/IntAct/BioGRID/HPRD) [PMID 14667819, 29395067]; CALCOCO2 (IntAct/BioGRID) [PMID 21903422].
PRRC2A interacts with CAND1 (IntAct/BioGRID) [PMID 21145461]; CAPN13 (IntAct/BioGRID) [PMID 28514442]; CAPRIN1 (BioGRID) [PMID 29395067, 35271311]; CAPZB (BioGRID) [PMID 35271311]; CASC3 (BioGRID) [PMID 29395067]; CCNF (BioGRID) [PMID 36114006]; CCR10 (BIND/IntAct/BioGRID/HPRD) [PMID 14667819]; CD74 (IntAct/BioGRID) [PMID 30833792]; CDC14A (IntAct/BioGRID) [PMID 27880917, 28675297]; CELA1 (IntAct/BioGRID) [PMID 28514442]; CELF1 (BioGRID) [PMID 29395067]; CELF2 (BioGRID) [PMID 29395067]; CEP192 (BioGRID) [PMID 29395067]; CEP85 (BioGRID) [PMID 29395067]; CFAP141 (BioGRID) [PMID 33961781]; CFTR (IntAct) [PMID 36012204]; CHCHD10 (IntAct/BioGRID) [PMID 28514442, 33961781]; CHCHD2 (BioGRID) [PMID 33961781]; CIT (BioGRID) [PMID 31586073]; CLEC14A (BioGRID) [PMID 23979707]; CLEC3A (IntAct/BioGRID) [PMID 28514442]; CLOCK (BioGRID) [PMID 33961781]; CNOT1 (BioGRID) [PMID 29395067]; CNOT10 (BioGRID) [PMID 29395067]; CNOT11 (BioGRID) [PMID 29395067].
PRRC2A interacts with CNOT2 (BioGRID) [PMID 29395067]; CNOT3 (BioGRID) [PMID 29395067]; CNOT6L (BioGRID) [PMID 29395067]; CNOT7 (BioGRID) [PMID 29395067]; CNOT9 (BioGRID) [PMID 29395067]; COL8A1 (BioGRID) [PMID 33961781]; CPEB1 (IntAct/BioGRID) [PMID 35140242]; CPEB4 (BioGRID) [PMID 29395067]; CPSF1 (BIND/IntAct/BioGRID/HPRD) [PMID 14667819]; CSDE1 (BioGRID) [PMID 29395067]; CTBP1 (IntAct) [PMID 31041561]; CTDP1 (IntAct/BioGRID) [PMID 31240132]; CTIF (BioGRID) [PMID 29395067]; CUL3 (IntAct/BioGRID) [PMID 21145461, 35563538]; CUL7 (BioGRID) [PMID 31343991]; CYCS (BioGRID) [PMID 33961781]; CYLD (BioGRID) [PMID 27591049]; DAP3 (BioGRID) [PMID 29395067]; DAZL (BioGRID) [PMID 29395067]; DDX20 (BIND/IntAct/BioGRID/HPRD) [PMID 14667819, 29395067]; DDX3X (BioGRID) [PMID 29395067]; DDX54 (BioGRID) [PMID 33961781]; DDX6 (BioGRID) [PMID 35271311]; DDX60 (IntAct/BioGRID) [PMID 30833792]; DHX57 (BioGRID) [PMID 29395067].
PRRC2A interacts with DICER1 (IntAct) [PMID 21858095]; DOT1L (BioGRID) [PMID 35850772]; DPM2 (BioGRID) [PMID 33961781]; DRG1 (BioGRID) [PMID 35271311]; DUSP23 (IntAct/BioGRID) [PMID 28514442]; DYRK2 (IntAct) [PMID 32707033]; DZIP3 (BioGRID) [PMID 29395067]; ECHS1 (BioGRID) [PMID 28878358]; EFTUD2 (BioGRID) [PMID 28515276]; EHHADH (BioGRID) [PMID 33961781]; EIF2S3 (BioGRID) [PMID 35271311]; EIF3B (BioGRID) [PMID 35271311]; EIF3E (BIND/IntAct/BioGRID/HPRD) [PMID 14667819]; EIF3F (BioGRID) [PMID 19615732]; EIF3G (BioGRID) [PMID 35271311]; EIF3H (IntAct) [PMID 19615732]; EIF4A1 (BioGRID) [PMID 29395067, 35271311]; EIF4A2 (BioGRID) [PMID 29395067]; EIF4E2 (BioGRID) [PMID 29395067]; EIF4ENIF1 (BioGRID) [PMID 29395067]; EIF5 (BioGRID) [PMID 35271311]; ERLEC1 (BioGRID) [PMID 33961781]; ESR1 (IntAct/BioGRID) [PMID 31527615, 33731348]; EWSR1 (BioGRID) [PMID 21988832]; EXOSC2 (IntAct/BioGRID) [PMID 26496610].
PRRC2A interacts with EZH1 (BioGRID) [PMID 33961781]; FAM120C (BioGRID) [PMID 29395067]; FBL (BioGRID) [PMID 34079125]; FBXW11 (IntAct/BioGRID) [PMID 25515538, 28514442]; FGA (BIND/IntAct/BioGRID/HPRD) [PMID 14667819]; FGFBP1 (BioGRID) [PMID 33961781]; FMR1 (IntAct/BioGRID) [PMID 26949739, 29395067]; FNDC3B (BioGRID) [PMID 29395067]; FUBP3 (BioGRID) [PMID 29395067]; FUOM (IntAct/BioGRID) [PMID 28514442]; FUS (BioGRID) [PMID 29884807]; FXR1 (BioGRID) [PMID 29395067]; FXR2 (BioGRID) [PMID 29395067]; FZR1 (BioGRID) [PMID 33306668]; G3BP1 (BioGRID) [PMID 26777405, 29395067]; G3BP2 (BioGRID) [PMID 29395067, 35271311]; GAGE2D (BioGRID) [PMID 33961781]; GAGE5 (BioGRID) [PMID 33961781]; GAGE8 (BioGRID) [PMID 33961781]; GANAB (BIND/IntAct/BioGRID/HPRD) [PMID 14667819]; GARRE1 (BioGRID) [PMID 29395067]; GLDC (BioGRID) [PMID 34244482]; GNL2 (BioGRID) [PMID 33961781]; GORASP2 (BioGRID) [PMID 21988832]; GRB2 (BIND/IntAct/BioGRID/HPRD) [PMID 14667819, 21988832].
PRRC2A interacts with GRSF1 (BioGRID) [PMID 29395067, 35831314]; GSPT1 (BioGRID) [PMID 35271311]; H2AC4 (BioGRID) [PMID 27248496]; H2AC8 (BioGRID) [PMID 27248496]; H2AJ (BioGRID) [PMID 33961781]; H2BC21 (IntAct/BioGRID) [PMID 30021884]; H2BC9 (IntAct/BioGRID) [PMID 30021884]; H3C1 (BioGRID) [PMID 26527279]; H3C10 (BioGRID) [PMID 26527279]; H3C11 (BioGRID) [PMID 26527279]; H3C12 (BioGRID) [PMID 26527279]; H3C2 (BioGRID) [PMID 26527279]; H3C3 (BioGRID) [PMID 26527279]; H3C4 (BioGRID) [PMID 26527279]; H3C6 (BioGRID) [PMID 26527279]; H3C7 (BioGRID) [PMID 26527279]; H3C8 (BioGRID) [PMID 26527279]; HAPSTR1 (BioGRID) [PMID 35776542]; HDLBP (BioGRID) [PMID 36244648]; HELZ (BioGRID) [PMID 29395067]; HMGB2 (BioGRID) [PMID 35271311]; HNF4A (BIND) [PMID 14988562]; HNRNPA1 (BIND/IntAct/BioGRID/HPRD) [PMID 14667819]; HNRNPM (BIND/IntAct/BioGRID/HPRD) [PMID 14667819]; HOXB6 (BioGRID) [PMID 33961781].
PRRC2A interacts with HSPA8 (BioGRID) [PMID 27684187]; IFI16 (BioGRID) [PMID 25693804]; IFI27L1 (BioGRID) [PMID 33961781]; IFI6 (BioGRID) [PMID 33961781]; IFT88 (BIND/IntAct/BioGRID/HPRD) [PMID 14667819]; IGF2BP1 (BioGRID) [PMID 29395067]; IGF2BP2 (BioGRID) [PMID 29395067]; IMMT (BIND/IntAct/BioGRID/HPRD) [PMID 14667819]; INS (BioGRID) [PMID 32457219]; JUN (IntAct/BioGRID) [PMID 20195357]; KCNK3 (IntAct) [PMID 36012204]; KIF14 (BioGRID) [PMID 31586073]; KIF1B (BioGRID) [PMID 29395067]; KIF1C (IntAct) [PMID 36931259]; KIF20A (BioGRID) [PMID 31586073]; KIF2C (BioGRID) [PMID 33961781]; KLF15 (IntAct/BioGRID) [PMID 35140242]; KLF16 (IntAct/BioGRID) [PMID 35140242]; KLF5 (IntAct/BioGRID) [PMID 35140242]; KLF8 (IntAct/BioGRID) [PMID 35140242]; LARP4B (BioGRID) [PMID 29395067]; LGR4 (BioGRID) [PMID 24639526]; LIN28A (IntAct) [PMID 34816099]; LINC02910 (BioGRID) [PMID 33961781]; LRRC31 (BioGRID) [PMID 33005030].
PRRC2A interacts with LRRC59 (BioGRID) [PMID 32788342]; LSM12 (BioGRID) [PMID 29395067]; LSM14A (BioGRID) [PMID 29395067]; LUC7L (IntAct/BioGRID) [PMID 26186194, 28514442]; MAD2L2 (BIND/IntAct/BioGRID/HPRD) [PMID 14667819]; MAGED1 (BioGRID) [PMID 29395067]; MAN2C1 (BIND/IntAct/BioGRID/HPRD) [PMID 14667819]; MAP1LC3B (BioGRID) [PMID 31006538]; MAPKAPK2 (BioGRID) [PMID 33961781]; MAPRE1 (BioGRID) [PMID 34079125]; MAPRE3 (BioGRID) [PMID 34079125]; MCRIP2 (BioGRID) [PMID 29395067]; MEN1 (BioGRID) [PMID 35850772]; METAP2 (BioGRID) [PMID 35271311]; MEX3A (BioGRID) [PMID 29395067]; MEX3B (BioGRID) [PMID 29395067]; MKRN2 (BioGRID) [PMID 29395067]; MOV10 (BioGRID) [PMID 29395067]; MRPL15 (BioGRID) [PMID 29395067]; MRPL3 (BioGRID) [PMID 29395067]; MRPL38 (BioGRID) [PMID 29395067]; MRPL4 (BioGRID) [PMID 29395067]; MRPL43 (BioGRID) [PMID 29395067]; MRPL45 (BioGRID) [PMID 29395067]; MRPS22 (BioGRID) [PMID 29395067].
PRRC2A interacts with MRPS23 (BioGRID) [PMID 29395067]; MRPS27 (BioGRID) [PMID 29395067]; MRPS28 (BioGRID) [PMID 29395067]; MRPS30 (BioGRID) [PMID 29395067]; MRPS31 (BioGRID) [PMID 29395067]; MRPS34 (BioGRID) [PMID 29395067]; MRPS35 (BioGRID) [PMID 29395067]; MRPS9 (BioGRID) [PMID 29395067]; MYC (IntAct/BioGRID) [PMID 21150319, 35013218]; MYCN (BioGRID) [PMID 35013218]; NAA40 (BioGRID) [PMID 33916271]; NBEAL2 (IntAct) [PMID 29187380]; NCK2 (IntAct/BioGRID) [PMID 26186194, 28514442, 33961781]; NEIL3 (BioGRID) [PMID 35031058]; NFX1 (BioGRID) [PMID 31059266]; NOP56 (IntAct/BioGRID) [PMID 26496610]; NPHP1 (IntAct/BioGRID) [PMID 26638075]; NPM1 (BioGRID) [PMID 35271311]; NTRK1 (BioGRID) [PMID 25921289]; OCRL (IntAct) [PMID 25107275]; OTUD4 (BioGRID) [PMID 29395067]; P4HA2 (BIND/IntAct/BioGRID/HPRD) [PMID 14667819]; PABPC1 (BioGRID) [PMID 29395067]; PABPC4 (BioGRID) [PMID 29395067]; PAN2 (BioGRID) [PMID 29395067].
PRRC2A interacts with PAN3 (BioGRID) [PMID 29395067]; PEA15 (BioGRID) [PMID 33961781]; PEG10 (BioGRID) [PMID 29395067]; PHB1 (BioGRID) [PMID 27025967]; PJA2 (BioGRID) [PMID 29395067]; PLEKHA4 (BioGRID) [PMID 31091453]; PNMA2 (BioGRID) [PMID 33961781]; POMZP3 (BioGRID) [PMID 33961781]; PRKN (BioGRID) [PMID 35987950]; PRM2 (BioGRID) [PMID 33961781]; PRMT1 (BioGRID) [PMID 34728620]; PRMT2 (BIND/IntAct/BioGRID/HPRD) [PMID 14667819]; PRP4K (BioGRID) [PMID 29395067]; PRRC2B (BioGRID) [PMID 29395067]; PRRC2C (BioGRID) [PMID 29395067]; PSENEN (BioGRID) [PMID 33961781]; PSMA3 (BIND/IntAct/BioGRID/HPRD) [PMID 14667819]; PSPC1 (BioGRID) [PMID 35271311]; PTCD3 (BioGRID) [PMID 29395067]; PTCH1 (BioGRID) [PMID 26885983]; PTPN6 (BioGRID) [PMID 28675297]; PTPRU (BioGRID) [PMID 28675297]; PUM1 (BioGRID) [PMID 29395067]; PUM2 (BioGRID) [PMID 29395067]; PUM3 (BioGRID) [PMID 29395067].
PRRC2A interacts with QARS1 (BIND/IntAct/BioGRID/HPRD) [PMID 14667819]; R3HDM1 (BioGRID) [PMID 29395067]; R3HDM2 (BioGRID) [PMID 29395067]; RACK1 (BioGRID) [PMID 35271311]; RAF1 (BioGRID) [PMID 36244648]; RARA (BioGRID) [PMID 35271311]; RBFOX1 (IntAct/BioGRID/HPRD) [PMID 16713569]; RBFOX2 (BioGRID) [PMID 26186194]; RBM11 (IntAct) [PMID 35914814]; RBM39 (BioGRID) [PMID 28302793]; RBM42 (BioGRID) [PMID 35271311]; RBM47 (BioGRID) [PMID 29395067]; RBM8A (BioGRID) [PMID 35271311]; RBMS1 (BioGRID) [PMID 29395067]; RBMS2 (BioGRID) [PMID 29395067]; RBMX (BioGRID) [PMID 29395067]; RC3H1 (BioGRID) [PMID 29395067, 30209976]; RC3H2 (BioGRID) [PMID 29395067, 30209976]; RECQL4 (BioGRID) [PMID 29229926]; RERE (IntAct/BioGRID/HPRD) [PMID 16713569]; RHBDD1 (BioGRID) [PMID 31177093]; RHBDF2 (BioGRID) [PMID 31177093]; RNF113A (BioGRID) [PMID 35819319]; RPA1 (BioGRID) [PMID 24332808]; RPA2 (BioGRID) [PMID 24332808].
PRRC2A interacts with RPA3 (BioGRID) [PMID 24332808]; RPL19 (BioGRID) [PMID 35271311]; RPL4 (BioGRID) [PMID 35271311]; RPL5 (BioGRID) [PMID 35271311]; RPS11 (BioGRID) [PMID 35271311]; RPS16 (BioGRID) [PMID 35271311]; RPS20 (BioGRID) [PMID 34079125]; RPS8 (BioGRID) [PMID 33961781]; RUNX1 (IntAct) [PMID 35914814]; RUSF1 (BioGRID) [PMID 33961781]; RYBP (IntAct) [PMID 34316702]; SAA1 (BioGRID) [PMID 33961781]; SDHAP2 (BioGRID) [PMID 33961781]; SEC16A (BioGRID) [PMID 29395067]; SECISBP2 (BioGRID) [PMID 29395067]; SECISBP2L (BioGRID) [PMID 29395067]; SEM1 (IntAct/BioGRID) [PMID 24811749]; SERBP1 (BioGRID) [PMID 34079125]; SERF2 (BioGRID) [PMID 33961781]; SFPQ (IntAct/BioGRID) [PMID 28514442, 33961781]; SH3KBP1 (BioGRID) [PMID 19531213]; SIRT7 (BioGRID) [PMID 22586326]; SMAP2 (BioGRID) [PMID 29395067]; SMG1 (BioGRID) [PMID 29395067]; SMG5 (BioGRID) [PMID 29395067].
PRRC2A interacts with SMG6 (BioGRID) [PMID 29395067]; SMG7 (BioGRID) [PMID 29395067]; SNRNP70 (IntAct/BioGRID) [PMID 28514442, 29802200]; SOX5 (IntAct/BioGRID) [PMID 35140242]; SOX6 (IntAct/BioGRID) [PMID 35140242]; SPCS1 (BioGRID) [PMID 33961781]; SQSTM1 (BioGRID) [PMID 30581152]; SRP19 (BioGRID) [PMID 35271311]; SRP68 (BioGRID) [PMID 35271311]; SRP72 (BioGRID) [PMID 35271311]; SRP9 (BioGRID) [PMID 35271311]; SRPK2 (BioGRID) [PMID 26167880]; SSR3 (BIND/IntAct/BioGRID/HPRD) [PMID 14667819]; SSRP1 (BioGRID) [PMID 35271311]; STAU1 (BioGRID) [PMID 36232890]; SUMO1 (BioGRID) [PMID 33961781]; SYNCRIP (BioGRID) [PMID 29395067]; TARDBP (BioGRID) [PMID 20020773]; TCEAL7 (BioGRID) [PMID 33961781]; TDRD3 (IntAct/BioGRID) [PMID 24981860, 29395067]; TEKT3 (IntAct/BioGRID) [PMID 28514442]; TIAL1 (BioGRID) [PMID 29395067]; TIPARP (BioGRID) [PMID 35439318]; TMA16 (IntAct/BioGRID) [PMID 28514442]; TMEM14B (BioGRID) [PMID 33961781].
PRRC2A interacts with TMSB4Y (BioGRID) [PMID 33961781]; TNIP2 (IntAct/BioGRID) [PMID 27609421, 30561431]; TNRC6A (BioGRID) [PMID 29395067]; TNRC6B (BioGRID) [PMID 29395067]; TNRC6C (BioGRID) [PMID 29395067]; TOP3B (BioGRID) [PMID 29395067]; TP53 (BioGRID) [PMID 23443559]; TPT1 (BioGRID) [PMID 35271311]; TPX2 (BioGRID) [PMID 33961781]; TRIM56 (BioGRID) [PMID 29395067]; TRIM67 (BioGRID) [PMID 36215168]; TRPC4AP (IntAct/BioGRID) [PMID 28514442]; TUBA8 (BioGRID) [PMID 33961781]; TUBGCP3 (BioGRID) [PMID 23443559]; UBAP2 (BioGRID) [PMID 29395067]; UBAP2L (BIND/IntAct/BioGRID/HPRD) [PMID 14667819, 29395067]; UNK (BioGRID) [PMID 29395067]; UPF1 (BioGRID) [PMID 29395067]; UQCR11 (BioGRID) [PMID 33961781]; USP11 (BioGRID) [PMID 36490346]; USP54 (BioGRID) [PMID 29395067]; VIRMA (BioGRID) [PMID 29507755]; WDR5 (BioGRID) [PMID 33022573]; WDR77 (BioGRID) [PMID 28977470]; WWOX (BioGRID) [PMID 24550385].
PRRC2A interacts with WWP2 (BioGRID) [PMID 25071155, 31048545]; XRN1 (BioGRID) [PMID 29395067]; YBX3 (BioGRID) [PMID 29395067]; YTHDF1 (BioGRID) [PMID 29395067]; YTHDF2 (BioGRID) [PMID 29395067]; YTHDF3 (BioGRID) [PMID 29395067]; YWHAE (BioGRID) [PMID 35271311]; YWHAZ (BioGRID) [PMID 35271311]; ZC3H18 (BioGRID) [PMID 29298432]; ZC3H7A (BioGRID) [PMID 29395067]; ZC3HAV1 (BioGRID) [PMID 29395067]; ZCCHC2 (BioGRID) [PMID 29395067]; ZCCHC3 (BioGRID) [PMID 29395067]; ZFP36 (BioGRID) [PMID 29395067]; ZFP36L1 (IntAct) [PMID 36931259]; ZNF24 (BioGRID) [PMID 33961781]; ZRANB1 (BioGRID) [PMID 35944360].